Gene list: KEGG_MEDICUS_REFERENCE_WNT_SIGNALING_PATHWAY_PCP_PATHWAY
Species: Homo sapiens
Database: MSigDB 2026.2.Hs, KEGG MEDICUS pathways
Description: Pathway Definition from KEGG: WNT5/11 -> (FZD3/6+CELSR) -> (DVL+ANKRD6) -> ((DAAM1,RHOA,ROCK),RAC). Wnt signaling pathway, PCP pathway. Pathway ID: N02010. Pathway type: Reference. Pathway class: nt06505 WNT signaling.
Exact source: N02010

Members (19):
- ROCK1 (Rho associated coiled-coil containing protein kinase 1)
- ROCK2 (Rho associated coiled-coil containing protein kinase 2)
- DVL2 (dishevelled segment polarity protein 2)
- DVL3 (dishevelled segment polarity protein 3)
- RAC2 (Rac family small GTPase 2)
- WNT5A (Wnt family member 5A)
- RAC3 (Rac family small GTPase 3)
- FZD3 (frizzled class receptor 3)
- ANKRD6 (ankyrin repeat domain 6)
- RHOA (ras homolog family member A)
- WNT5B (Wnt family member 5B)
- FZD6 (frizzled class receptor 6)
- CELSR2 (cadherin EGF LAG seven-pass G-type receptor 2)
- RAC1 (Rac family small GTPase 1)
- CELSR3 (cadherin EGF LAG seven-pass G-type receptor 3)
- DAAM1 (dishevelled associated activator of morphogenesis 1)
- DVL1 (dishevelled segment polarity protein 1)
- CELSR1 (cadherin EGF LAG seven-pass G-type receptor 1)
- WNT11 (Wnt family member 11)
